Set: MP_ABNORMAL_INTERLEUKIN_13_LEVEL
Species: Mus musculus
Database: MSigDB 2026.2.Mm, Mammalian Phenotype Ontology
Description: anomaly in the amount of a cytokine synthesized by T-cells that produces proliferation, immunoglobulin isotype switching, and immunoglobulin production by immature B-cells, and appears to play a role in regulating inflammatory and immune responses
Exact source: MP:0014850

Members (9):
Il2 Il13ra2 Sting1 Retnlb Gata1 Irf1 Zfp35 Il13 Nlrp3
